Ras protein signal transduction
Aspergillus nidulans FGSC A4, Gene Ontology annotations

An intracellular signaling cassette in which a small monomeric GTPase of the Ras subfamily relays a signal.

Identifier: GO:0007265
Synonyms: Ras mediated signal transduction
Parent terms: is a small GTPase-mediated signal transduction
Aspect: biological process
Evidence codes: IBA biological aspect of ancestor; IEA electronic annotation

Genes annotated directly (1):
- capA (adenylate cyclase-binding protein): involved in, IEA

Genes annotated directly: involved in, IBA (8):
ANIA_10251 ANIA_00449 rasB ANIA_02130 ANIA_03092 rasA ANIA_03159 ANIA_04369
